Organism: Homo sapiens
Source: Harmonizome dataset COSMIC Cell Line Gene Mutation Profiles
Set type: cell line
Association: gene-cell line associations by mutation of gene in cell line
Measurement: gene mutation by data aggregation

Genes (959):
COL4A6 PRELP SMAD9 SLC26A7 PPIP5K2 GBGT1 PAOX PROX2 SPTAN1 SLC26A9 VCPKMT ARFGEF3 SNTA1 FES PAPPA2 TAS2R5 KRTAP5-10 VPS54 PTPRT ITGB5 IGSF1 MMP8 RPS24 ADAMTS7 MMP21
FANCM TARBP1 TRIM51 VLDLR STARD9 ZNF805 EXPH5 PPP2R1B PKHD1L1 VCAN CNTNAP3 H1-2 ISLR CD163L1 ANKIB1 RAG1 TTLL9 HTR5A SLCO4A1 P2RX3 USP24 PDHX DNAH7 NOTCH2NLA ZNF117
NIBAN3 FGL2 OR7G3 LRRC4C ANKHD1-EIF4EBP3 SYNE1 MID2 ABCC2 ZFP28 LTN1 ADAMTS18 CCDC191 KRT34 PCSK4 TACR1 OR8D2 FREM1 KRT6A FOXC1 TMEM150B COL6A2 PTPRD MYH8 JMJD7-PLA2G4B D2HGDH
HERC1 CRYBG2 SHROOM3 SAP130 AKAP8 GUK1 RAB17 HIVEP2 STAG3 DDAH1 ZNF730 DNAJB12 RHBDF1 PLXND1 CNTNAP5 BMP2K AHNAK2 CDK13 GON4L DHDH TCIRG1 LRRC10 CDH22 SLCO2A1 ZBTB49
APOBEC3C HAUS5 GCKR OR4C6 STRN4 AP3D1 DDX11 CALD1 ZNF527 EXOSC9 HEPH THAP9 APOB COPG2 CNST PDE11A CHRFAM7A ESYT1 MTRR TAS2R30 MIIP COG7 CFH KDM8 TRIM49B
VWA5B1 SLC22A20P ZNF845 ZNF256 CACNA1A DLG5 ATG2A OR5L1 CDCP2 WDR17 NCSTN SLC24A4 NR5A1 OR14K1 IRAK3 CNTNAP2 PCM1 NPHP1 CYP26A1 ATAD5 FDX2 MRPL9 RPS15 ALPK2 MBNL1
INVS POU6F2 PKD1L1 IL36R ZSWIM4 NDN SMARCA1 SHC3 LTBP2 GUCY1A2 BCL9L THUMPD3 SH3BGRL3 MAPK15 RPAP1 DCDC1 SCGN KLHL21 DMBT1 THOC6 TWSG1 WDR62 TUFM SART1 DUSP11
TMEM200B OSBPL2 ZNF408 MS4A14 PMPCA COMMD4 SLC30A5 PPP1R2 TEPSIN UBR4 CPNE1 ZNF407 ATF1 AHI1 KRT79 TOPBP1 MITF RBM44 NLK RBM20 WNK2 POU5F1B EIF5B REEP5 CELSR1
MCPH1 FAIM2 MTUS1 PIGR GDAP1 ZNF497 RTN4 CCDC141 XIRP2 KCNK16 ABCC1 NXPE2 INSYN2B TCF7L2 TREH TREML2 RRAGD NHERF4 TECTA FCRLA ADGRG6 MGAM CPB1 POFUT2 PKD1
THOC2 EIPR1 MUC2 CEP78 ARG2 LRFN5 FRMPD2 NAV3 ZNF665 TAF1L KDELR1 ZSCAN5C DNAI2 CYP2C8 WDR72 ST3GAL6 GPR75 RGPD3 CRIPAK ZNF71 NOC4L CYB5R3 SLAMF7 GEMIN5 CLPTM1
SLC45A3 CHST1 FABP4 CLTCL1 NBPF12 PIK3C2B BCAM BUD23 KIAA1549 VEGFC LGR5 MTG2 MYLK2 NOX5 FBXO38 MYOT AOAH OR4C13 DNAH1 RPL10A PKD2L1 CAPSL SLC30A2 USP42 RP1
EME2 FPR3 TRIM11 AHCY BIRC2 SOD3 FANCL IQGAP3 PCSK6 TNRC18 ZNF616 UROC1 OR10AG1 SLC45A2 TMEM131 TUBGCP3 KLK11 FBXL7 IBTK TMPRSS11F ALOX15 CYP4Z1 SKOR1 RP1L1 LARP1
HSCB ZFHX3 ZNF681 WBP1L MTMR14 ECM1 SEMA3C PDIK1L GLIPR1L2 MAP3K9 ACSM4 VPS13D ZC3H7B TMEM168 KRT8P11 NXF3 DNTT INTS1 EPHA5 CDH23 SLC12A1 WNT7B ZSCAN1 GJA3 PRR14
RAF1 CCNK PAK6 OR4X2 ZNF587B RPS26P3 MFSD1 TRIM45 DHX30 KIR2DL1 NPAS3 PLEKHH2 PELP1 GNL1 MRGPRF MARS2 SERPINC1 CCDC175 GCNT2 REXO1 ANKRD7 DNAH17 PIWIL2 CCDC66 TTC19
PRAME PNPLA7 DNAH8 CASQ1 MED26 UNKL PFKFB2 SPANXN1 TRIO FKBP11 TANC1 EFCAB14 PRKACA NTNG2 ZNF592 MADD FCRL1 PATJ TPP2 GPX3 SLCO1C1 OTOA CRYBG1 ELF4 CYFIP1
MOGS EPB41 PDGFD PIEZO2 RHPN2 RPN2 ASB15 RNF213 UPP1 RAB3IL1 ENTREP3 PTCH2 DYNLT5 CELF5 CTSS UPF3A GCNT3 PRAM1 DENND3 ZNF641 TEX2 TYRO3 SPATS2 SENP8 ANKRD11
NOP53 FRS2 PCDHA4 TECRL ADAMTS4 TGM2 TBC1D26 SLITRK5 KRTAP5-7 TDRD12 LAMB3 CENPC ZNF596 AHNAK SEMA6D METTL3 KRTAP10-5 JMJD8 ZYX ENTPD6 MME COL18A1 TPD52 NOL8 LAG3
LRRK2 TP53 PRAMEF14 RBM12B-AS1 MYF5 ZBTB7B TRAP1 NBPF10 ECM2 MTG1 HDAC2 PRLHR PCSK9 PPAN PRRT4 GBP4 AKNA NEB VANGL2 OR6K2 DENND4C THSD1 SCN5A OTOP1 TSTD2
ATP6V0D2 AGTR2 ADAMTS12 COL25A1 PRDM10 UBE4B C1QTNF12 ROS1 NUP205 CORO7 CTNND2 PLCB4 CCDC150 ATAD2 MED8 PIGB KCTD9P2 GALNT8 SRRM4 VWA3A TMEM42 ZNF85 EPHA6 SLC30A10 AGBL3
TEKT4 SOBP FTMT AKAP6 VPS4A GPR179 MERTK ZNF786 AREG DNAH11 NAXE PPOX TSHZ3 OR13F1 RWDD3 CSTF3 CACNA1B SFT2D1 UBE4A LDB1 IGSF8 MTUS2 ASTN1 PCDH15 UTP20
OR2W3 PKDREJ COL11A2 RTKN2 ARHGEF19 PHPT1 AMPD1 LRP1B CA12 GPR149 TTYH1 USP25 PCK2 ERCC2 MKI67 THADA AFF3 GDNF NOTCH3 RHOA TNRC6B PPP1R9A ZSWIM3 ICAM1 PTPRZ1
CPT1A EEF1D CA8 EIF4B LGALS3BP DNASE1L3 AHDC1 ERBB3 SUOX TSHZ2 ADCY1 OR4M2 TMEM175 AGL FGGY FAM133B DDX55 LEKR1 TCHH OSBPL1A DNAH6 SF3B1 NR6A1 ADCY4 GRM2
IMPACT ABCA10 ACSL5 PDE6H FCRL2 C8A GRHL3 CDH18 EGFLAM RABEP1 STOX2 OR5B2 TRRAP RASGEF1C SERPING1 NRAP CPT2 RRBP1 GOLGA8A OR4A13P TRARG1 SORBS1 CLEC16A INPP5A CLASP1
FBN3 KBTBD12 MTFMT MYADM CLEC4F GGT7 ABCC6 XKR7 COL11A1 HLA-B CEP63 TRHDE ZNF587 COL6A3 DLX2 GRIK3 SLC24A5 DACT1 ARHGAP15 MOCS3 ROPN1L SORCS1 ACKR5 DSCAM CYTIP
LCE2B STAB2 ELOVL4 ALG1 LMBRD2 ZNF138 SLC4A1AP ZNF99 HCRTR1 OTUD4 MUC16 HNF1B COL6A1 ANO3 AMN1 TTLL11 NFATC4 PGD ATG2B BMP8A ALG5 DUSP23 ACADVL MYL4 FAT1
INS-IGF2 AKAP1 PCDHGA10 MIEF2 EFCC1 PLOD3 CUL4A ARHGAP32 SPAG5 RNF146 PIM2 PRAG1 ACSS3 FAH UTRN ZNF474 PRKG2 CFAP36 FAM131A BAIAP2L1 MORC1 ZNF621 COQ10B UBQLN3 DSG3
MTR PRDM4 ACOXL HYCC1 MUC4 RCOR2 KCNA6 PEAR1 GPR15 ROR2 KIAA0319L SCN2A FCAR VRK3 SIX6 WDR49 CKAP5 CD1E NKX1-1 DNAH9 STEAP3 PGM5 KRT85 MBD5 CDKN2A
OSMR CES1 XAB2 EDN2 CYP2C19 BRD1 EXO5 MICAL3 SCGB2A2 NEK3 CPEB3 ZNF622 CDCA7 DNAJC21 TMEM61 EIF2B3 TFE3 DENND5A FLCN DDX12P SLCO1B7 KIAA1217 XPO6 ANKRD36C CLIP2
TMEM184A MAPDA ZNF835 RNF113B CARD14 RNF115 SLFN11 USH2A LRRC57 ATP1A2 MDH2 EMID1 FLG MARCHF4 GNA12 AP4E1 FHOD1 CSMD1 MSI2 ANKFN1 TUBD1 ZSCAN5B CHTF18 DAPK1 ARIH2
TRIM25 AMZ1 DISP2 CETN1 ZNF705A ARAP2 MYO1A PIK3CB STAC3 TTBK2 SLC13A2 OPN4 BIRC6 TPSAB1 PCSK5 CDHR1 NEXMIF CSTF2T SH3GL1 CARMIL2 CR1 ATG4C ENTPD3 NFE2L1 MYO6
DCHS2 TPI1 FAM135A QDPR ZNF780B C9 MAGEB17 UGT1A4 KCNJ12 TSTD1 KDM6A ARHGEF5 SEMG1 NFX1 SPIN1 GCNT7 FAT4 CACNA1G GRIN2B FAM47C CARD10 ZNF324B SALL1 ZFPM2 PPAN-P2RY11
DNAH10 PRP4K IGFN1 LINC00336 SLC2A10 LRRC7 LNPK ZNF333 SCN1A PRR23B SP140 PREX2 ZBTB10 C6 SCRIB WDFY4 CTAGE1 CD207 PIGS ABCD4 MMEL1 ZNF239 A2M PCOLCE FASTKD1
KIF26B CXCR4 SSBP3 DENND2A MAP3K20 H2BC1 SERPINF1 ZNF208 INPP5D PRR14L PSAP SYN3 OR51H1 TXNDC11 KRT18 ANKRD30B PNPLA6 CD1B RABL3 NELFB OR5D14 ZNF470 ANO6 OR8U3 MRPS30
PADI1 VSTM2L ZNF613 ZNF594 SNED1 COL26A1 PEX1 KCNQ4 ITGA7 OTOGL CIT SH3GLB1 VEZT TTF2 NUDCD3 SYNM GABRB2 CEMIP2 ZNF804B IQCH CHL1 G3BP1 ANKHD1 POTEI PRRC2C
PLEKHG4B WDR86 ZNF668 KDM3B ACAD10 TNS2 CHST11 ABTB3 MUC15 BNC1 TRIM48 KLC2 REL HERC2 USH1C LAMA3 GBA1 TRIM46 ADGRG2 BPTF GARIN5A ARHGAP11A COL15A1 WDR91 PRTG
PCDHA13 TGFA OTOF ZNF142 CCDC88C PKHD1 LRRCC1 OR5T1 CACNA1H NAA25 RABL2A XDH PHYHIPL NDUFS3 KDM5A DECR1 ATXN1 SYCP2 GPR151 BET1L PAPOLB FKBP14 SENP1 H3C6 IRX1
GLT1D1 AIPL1 EFCAB5 MFSD6 SLC12A9 UVRAG POLL DFFB PSPH FHIP2A HYDIN CLEC1A ARPP21 EPN3 MTMR3 CRADD TTN THRB DYRK1A CCN5 LTBP1 CNGA2 OR2A25 SIGLEC5 POLD1
TAS2R40 AKAP9 SLC16A3 ZBTB21 MAGEA12 CAP2 ZP4 MYO16 KIAA1671 GIGYF2 SLC24A3 BSX NOS3 SAFB ZC3H18 KCNC2 FASN VWF FBXO46 MCMDC2 QRICH2 RNF40 TMX4 MAP2K3 CHFR
CEP131 MINDY1 SRRM2 OR1N2 MOV10L1 MYCBP2 AP2A1 TMEM184B LINC02912

Set: FADU
Cell line derived from squamous cell carcinoma of the hypopharynx. (Experimental Factor Ontology, EFO_0002178)
